# Sulfite oxidase deficiency due to molybdenum cofactor deficiency type B

Organism: Homo sapiens
Source: Orphanet rare diseases and associated genes

Associated genes (1):
- MOCS2 (molybdenum cofactor synthesis 2): disease-causing germline mutation(s) (loss of function)

Identifier: ORPHA:308393
Parent terms: is a Sulfite oxidase deficiency due to molybdenum cofactor deficiency
